GO term: trabecular meshwork development
Species: Gallus gallus
Database: Gene Ontology annotations
Description: The progression of the trabecular meshwork over time, from its formation to the mature structure. The trabecular meshwork is a fenestrated endothelial-like tissue situated at the intersection of the cornea and the iris. The trabecular meshwork provides drainage for the aqueous humor.
Identifier: GO:0002930
Parent terms: is a tissue development; is a animal gross anatomical part developmental process; part of camera-type eye development
Aspect: biological process
Evidence codes: IEA electronic annotation

Genes annotated directly (1):
- CYP1B1 (cytochrome P450 family 1 subfamily B member 1): involved in, IEA
